Organism: Rattus norvegicus
Source: Gene Ontology annotations
Aspect: cellular component
Evidence codes: ISO sequence orthology

Genes annotated directly (1):
- Serpina5 (serpin family A member 5): part of, ISO

GO term: protein C inhibitor-coagulation factor XI complex
A heterodimeric protein complex that contains protein C inhibitor (SERPINA5) and coagulation factor XI (F11); formation of the complex inhibits the serine protease activity of coagulation factor XI.
Identifier: GO:0097183
Synonyms: PCI-coagulation factor XI complex; plasma serine protease inhibitor-coagulation factor XI complex; protein C inhibitor-F11 complex; serpin A5-coagulation factor XI complex; SERPINA5-coagulation factor XI complex
Parent terms: is a serine protease inhibitor complex
